# mitotic spindle organization (GO:0007052)

Organism: Caenorhabditis elegans
Source: WormEnrichr library GO Biological Process GeneRIF Predicted zscore
Set type: genes predicted for the term from their co-expression with genes already linked to it

Genes (200):
egg-6 htp-3 nefr-1 tbcd-1 acs-13 F25G6.9 rpn-2 zyg-9 wago-4 ints-1 slmp-1 memi-1 scc-1 C08F8.3 F54E12.2 inpp-4B T24D1.3 bltp-2 H04D03.2 tim-1 tat-3 duo-3 herd-1 memi-2 B0511.12
rmh-1 duo-1 Y48G1C.8 parp-1 gsox-1 icp-1 ani-1 ima-2 maph-1.2 C14B1.7 klp-16 nemp-1 prg-1 citk-2 pid-5 Y41D4B.4 ekl-7 him-6 smc-4 glh-2 puf-8 egg-4 ced-3 K11H3.4 K11H3.8
unc-71 cbd-1 athp-1 drp-1 hrde-1 ntl-2.2 npp-10 mrp-4 egg-2 nmy-2 efa-6 F26F2.7 wago-1 gex-3 mrp-7 orc-1 gld-1 maph-1.3 R10H10.7 hpo-40 rod-1 cgh-1 ztf-20 pole-1 npp-21
clk-2 rict-1 T23H2.3 par-4 rrf-3 kca-1 lin-5 F33E11.3 Y53C12A.11 ythc-2 acly-2 chs-1 M04F3.5 uba-2 D1044.6 gla-3 npp-15 rga-3 Y57A10A.31 rnp-8 rskn-1 sumv-1 ZC317.7 T19B4.5 smgl-2
Y56A3A.16 npp-6 klp-19 rsa-2 F56C9.6 klp-18 gfat-1 ints-2 hmg-12 puf-10 plk-2 chl-1 cin-4 hum-2 lotr-1 cpar-1 memi-3 heri-1 perm-1 cye-1 sep-1 Y65A5A.2 set-9 mip-2 K05C4.4
Y53F4B.9 H05L14.2 C06A1.4 M116.5 C27D9.1 cpb-3 gfat-2 elli-1 Y48G1BL.5 ubr-5 xpf-1 snpc-4 T07C4.3 R119.1 spd-5 Y53C10A.1 egg-1 apc-17 wdr-5.3 zwl-1 sqv-5 imb-3 mel-28 ani-2 lex-1
cpg-1 par-3 hcp-1 puf-3 npp-3 mre-11 bath-19 R07B7.2 lrg-1 scc-3 F26G1.1 egg-5 xnd-1 wee-1.3 klp-15 wrn-1 C32D5.10 isw-1 rme-2 nos-1 mut-7 K09D9.12 pold-1 let-99 him-1
plk-3 hcp-2 morc-1 npp-14 mip-1 dgtr-1 msh-6 K12D12.5 Y59A8B.21 npp-9 hcp-4 glp-1 spd-1 F31F6.1 smc-6 cyp-31A2 mcm-2 ect-2 F31F6.3 puf-11 dna-2 sas-1 zim-3 Y57A10A.1 such-1
